Gene set: MP_ABNORMAL_INGUINAL_LYMPH_NODE_MORPHOLOGY
Species: Mus musculus
Database: MSigDB 2026.2.Mm, Mammalian Phenotype Ontology
Description: any structural anomaly of the lymph nodes located in the groin area
Exact source: MP:0002353

Members (25):
Nfkb2, Plcd1, Map3k14, Irf2, Mmd, Nos2, Runx1, Ikzf1, Prkch, Il6st, Ltb, Cxcl13, Rag2, Lta, Nfkb1, Rorc, Cxcr5, Rag1, Hr, Il7, Cebpb, Rab13, Tox, Gpr132, Tnf
